PMC6528848 F1
Homo sapiens, Enrichr library PFOCR Pathways 2023

Study: PMC6528848
Set type: genes read from a pathway figure of a published paper
Resource: https://pfocr.wikipathways.org/

Genes (9):
- HDAC3 (histone deacetylase 3)
- CDH1 (cadherin 1)
- CDH2 (cadherin 2)
- TSHR (thyroid stimulating hormone receptor)
- NOTCH2 (notch receptor 2)
- MMP1A
- MMP2 (matrix metallopeptidase 2)
- EZH2 (enhancer of zeste 2 polycomb repressive complex 2 subunit)
- MMP1 (matrix metallopeptidase 1)
